# negative regulation of extrinsic apoptotic signaling pathway via death domain receptors (GO:1902042)

Organism: Mus musculus
Source: miEAA, GO Annotations indirect mature

microRNAs (82):
mmu-let-7b-5p, mmu-miR-10a-5p, mmu-miR-10b-5p, mmu-miR-1192, mmu-miR-1195, mmu-miR-1197-3p, mmu-miR-124-3p, mmu-miR-125b-2-3p, mmu-miR-129-5p, mmu-miR-136-5p, mmu-miR-149-5p, mmu-miR-155-5p, mmu-miR-15a-5p, mmu-miR-181a-5p, mmu-miR-1894-3p, mmu-miR-1895, mmu-miR-1929-5p, mmu-miR-1936, mmu-miR-1943-5p, mmu-miR-1970, mmu-miR-19b-3p, mmu-miR-205-5p, mmu-miR-223-3p, mmu-miR-224-5p, mmu-miR-23a-3p,
mmu-miR-24-3p, mmu-miR-290a-5p, mmu-miR-292a-5p, mmu-miR-298-5p, mmu-miR-29b-3p, mmu-miR-301b-3p, mmu-miR-3065-5p, mmu-miR-3072-3p, mmu-miR-3082-5p, mmu-miR-3089-5p, mmu-miR-3097-3p, mmu-miR-30a-5p, mmu-miR-30b-5p, mmu-miR-30c-5p, mmu-miR-30d-5p, mmu-miR-30e-5p, mmu-miR-320-3p, mmu-miR-329-3p, mmu-miR-339-5p, mmu-miR-343, mmu-miR-344-3p, mmu-miR-344c-3p, mmu-miR-3470b, mmu-miR-3473d, mmu-miR-34a-5p,
mmu-miR-362-3p, mmu-miR-362-5p, mmu-miR-384-3p, mmu-miR-384-5p, mmu-miR-425-5p, mmu-miR-466f-3p, mmu-miR-466i-3p, mmu-miR-466m-3p, mmu-miR-466o-3p, mmu-miR-466q, mmu-miR-467f, mmu-miR-484, mmu-miR-495-3p, mmu-miR-509-5p, mmu-miR-5135, mmu-miR-539-5p, mmu-miR-544-5p, mmu-miR-599, mmu-miR-669c-3p, mmu-miR-669f-3p, mmu-miR-674-5p, mmu-miR-706, mmu-miR-709, mmu-miR-712-5p, mmu-miR-717,
mmu-miR-741-3p, mmu-miR-758-3p, mmu-miR-7a-5p, mmu-miR-7b-5p, mmu-miR-873a-5p, mmu-miR-875-3p, mmu-miR-9-5p
